RA biosynthesis pathway
Homo sapiens, Harmonizome dataset Reactome Pathways 2024

Link: https://reactome.org/PathwayBrowser/#/R-HSA-5365859
Set type: pathway
Association: protein-pathway associations from curated pathways
Measurement: association by literature curation

Genes (22):
ADH4, CYP26C1, CYP26B1, CRABP1, ALDH1A3, DHRS4, ALDH1A1, RDH16, RDH13, AKR1C3, DHRS3, RDH11, ALDH1A2, SDR16C5, ADH1A, CYP26A1, ALDH8A1, RDH14, RDH10, ADH1C, RDH5, DHRS9
